Compound: TEZACITABINE
Species: Homo sapiens
Database: DGIdb

Targets (4):
- RRM2B (ribonucleotide reductase regulatory TP53 inducible subunit M2B): inhibitor; ChEMBL
- RRM1 (ribonucleotide reductase catalytic subunit M1): inhibitor; ChEMBL
- RRM2 (ribonucleotide reductase regulatory subunit M2): inhibitor; ChEMBL
- DCK (deoxycytidine kinase): NCI
